Organism: Macaca mulatta
Source: Gene Ontology annotations
Aspect: biological process
Evidence codes: IBA biological aspect of ancestor; IEA electronic annotation; ISS sequence or structural similarity

Genes annotated directly (4):
- HTATSF1 (HIV-1 Tat specific factor 1): involved in, IBA; IEA
- MDC1 (mediator of DNA damage checkpoint 1): involved in, IEA; ISS
- SLF1 (SMC5-SMC6 complex localization factor 1): involved in, IBA; IEA
- SLF2 (SMC5-SMC6 complex localization factor 2): involved in, IBA; IEA

Genes annotated directly: involved in, IEA (9):
CYREN, H2AX, NBN, RAD17, RHNO1, SIRT6, TOPBP1, TP53BP1, XRCC4

GO term: protein localization to site of double-strand break
Any process in which a protein is transported to, or maintained at, a region of a chromosome at which a DNA double-strand break has occurred.
Identifier: GO:1990166
Synonyms: protein localisation to site of double-strand break; protein localization to double-strand break site; protein localization to site of DSB
Parent terms: is a protein localization to chromosome
